Organism: Homo sapiens
Source: Enrichr library PFOCR Pathways 2023
Set type: genes read from a pathway figure of a published paper
Resource: https://pfocr.wikipathways.org/

Genes (10):
- MYC (MYC proto-oncogene, bHLH transcription factor)
- ATR (ATR checkpoint kinase)
- PTEN (phosphatase and tensin homolog)
- TP73 (tumor protein p73)
- PERP (p53 apoptosis effector related to PMP22)
- GORAB (golgin, RAB6 interacting)
- IGF1 (insulin like growth factor 1)
- ATM (ATM serine/threonine kinase)
- TRP73
- RPRM (reprimo, TP53 dependent G2 arrest mediator homolog)

Set: PMC7044323 F8
Study: PMC7044323
